SM1L.ap
Caenorhabditis elegans, Alliance of Genome Resources curated wild-type expression

post-embryonic cell of pedigree SM1L.ap

Identifier: WBbt:0007288
Parent terms: is a post-embryonic cell

Genes expressed here (1):
- dig-1 (Mesocentin): (Nematoda Life Stage, in situ reporter) PMID:16887823
